Organism: Homo sapiens
Source: DisGeNET, all sources
Class: Disease or Syndrome

Score below 0.1, mostly text-mined (6):
CX3CR1, LCN2, MMP9, PLXNA2, TRAF3IP2, MIR221

Disease: Asymptomatic carotid artery stenosis
UMLS: C3494609
